Abnormal circulating cytokine concentration
Homo sapiens, Human Phenotype Ontology gene annotations

Abnormality of the cytokine levels in the blood, i.e., an abnormality of any of the non-antibody proteins made by inflammatory leukocytes and some non-leukocytic cells that affect the behavior of other cells.

Identifier: HP:0011112
Synonyms: Abnormality of serum cytokine level
Parent terms: is a Abnormal immune serum protein physiology
Child terms with annotated genes: Abnormal circulating interferon concentration (25); Abnormal circulating interleukin concentration (39); Elevated circulating tumor necrosis factor alpha concentration (2)

Genes with this phenotype in their diseases (4):
- PRF1 (perforin 1): Familial hemophagocytic lymphohistiocytosis (ORPHA:540, very frequent)
- STX11 (syntaxin 11): Familial hemophagocytic lymphohistiocytosis (ORPHA:540, very frequent)
- STXBP2 (syntaxin binding protein 2): Familial hemophagocytic lymphohistiocytosis (ORPHA:540, very frequent)
- UNC13D (unc-13 homolog D): Familial hemophagocytic lymphohistiocytosis (ORPHA:540, very frequent)

Further genes annotated to more specific terms (45):
IL2RB, HMOX1, LSM11, ADAR, STAT1, CBLB, MEFV, ELF4, SAMHD1, HLA-DRB1, P4HA2, STAT4, IFIH1, FASLG, CARD10, ANKRD55, RNASEH2C, FADD, ABCB11, PSMB9, IL2RA, PSMB8, NR1H4, ABCB4, SP110,
PTPN22, RNU7-1, IL12RB1, HLA-B, LYN, FAS, PTPN6, SASH3, PTPN2, CASP10, RNASEH2A, TREX1, RNASEH2B, POLA1, OTULIN, ATP8B1, IL6R, PLCG1, RC3H1, CD247
